abnormal circulating interferon level
Mus musculus, Mouse Genome Informatics, Mammalian Phenotype annotations of single-gene genotypes

anomaly in the amount in the blood of proteins secreted by vertebrate cells in response to a wide variety of inducers; they confer resistance against many different viruses, inhibit proliferation of normal and malignant cells, impede multiplication of intracellular parasites, enhance macrophage and granulocyte phagocytosis, augment natural killer cell activity, and show several other immunomodulatory functions

Identifier: MP:0008548
Synonyms: abnormal circulating IFN level
Parent terms: is a abnormal interferon level; is a abnormal circulating cytokine level
Child terms with annotated genes: abnormal circulating interferon-gamma level (82); abnormal circulating interferon type I level (51)

Genes whose perturbation gives this phenotype (9):
- If1 (NDV-induced circulating interferon): If1<l>/If1<l> PMID:5786180
- Ifng (interferon gamma): Ifng<tm1Yiw>/Ifng<tm1Yiw> PMID:11864749
- Ifnl3 (interferon lambda 3): Ifnl3<em1Mtba>/Ifnl3<em1Mtba> PMID:31462571
- Irf3 (interferon regulatory factor 3): Irf3<tm1Ttg>/Irf3<tm1Ttg> PMID:11070172
- Mavs (mitochondrial antiviral signaling protein): Mavs<tm1Aki>/Mavs<tm1Aki> PMID:20140199; Mavs<tm1Zjc>/Mavs<tm1Zjc> PMID:25008915
- Oasl1 (2'-5' oligoadenylate synthetase-like 1): Oasl1<tm1Yjk>/Oasl1<tm1Yjk> PMID:23416614
- Parp9 (poly (ADP-ribose) polymerase family, member 9): Parp9<tm1.2Arte>/Parp9<tm1.2Arte> PMID:33976210
- Trim13 (tripartite motif-containing 13): Trim13<tm1.1Jskg>/Trim13<tm1.1Jskg> PMID:25008915
- Unc93b1 (unc-93 homolog B1, TLR signaling regulator): Unc93b1<3d>/Unc93b1<3d> PMID:16415873

Further genes annotated to more specific terms (122):
1700016L21Rik, Ace2, Adar, Atf2, Bpi, Cav1, Ccdc50, Ccl2, Ccr1, Cd19, Cd28, Cd44, Cgas, Copg1, Cxcl16, Ddx46, Ddx60, Dhx58, Dusp1, Dusp22, Flt3, Foxp3, fpw, Gimap5, Gnai2,
Gpr183, Hcfc2, Hectd3, Icos, Ifi204, Ifnb1, Ifngr1, Igtp, Il10, Il10ra, Il12a, Il12b, Il12rb1, Il18, Il18bp, Il2, Il27ra, Il4ra, Irak4, Irf1, Irf7, Irf9, Irgm1, Klra17, Klra8,
Lgals3bp, Lrrc55os, Lrrc8e, Lsm3, Lta, Lyn, Map3k14, Marchf2, Marchf5, Mmp9, Mst1r, Mta2, Muc5ac, Nfil3, Nkg7, Nod2, Otud1, Pacsin1, Pcsk1, Peli1, Pik3cd, Pilrb1, Pip4k2c, Pld4, Prf1,
Ptpn6, Rab27a, Ramp1, Rasal3, Rhbdd3, Riox2, Rnf115, Rnf122, Rsad2, Samsn1, Siglech, Sirt3, Snrnp40, Socs1, Socs2, Stat1, Stat4, Sting1, Stx11, Tcra-J, Ticam1, Tlr7, Tmem106a, Tmem268, Tnf,
Tnfrsf10b, Tnk2, Trim35, Trim38, Trim41, Trim65, Trp53, Trpm2, Ube2s, Usp18, Usp20, Usp21, Usp49, Vav1, Wwp2, Xaf1, Zc3h12c, Zc3h7ait, Zcchc3, Zdhhc1, Zg16, Zranb1
